Organism: Homo sapiens
Source: Enrichr library PFOCR Pathways 2023
Set type: genes read from a pathway figure of a published paper
Resource: https://pfocr.wikipathways.org/

Genes (13):
APC, AREG, BAD, BAX, CASP3, CASP9, DCC, EGFR, JUN, MTOR, POLK, SMAD3, SMAD4

Gene list: PMC7249037 F6
Study: PMC7249037
